GO term: promoter-specific chromatin binding
Species: Schizosaccharomyces pombe
Database: Gene Ontology annotations
Description: Binding to a section of chromatin that is associated with gene promoter sequences of DNA.
Identifier: GO:1990841
Parent terms: is a chromatin binding
Aspect: molecular function
Evidence codes: EXP inferred from experiment; IBA biological aspect of ancestor; IDA direct assay; IEA electronic annotation

Genes annotated directly (8):
- cdc10 (DNA-binding transcription factor, MBF transcription factor complex subunit Cdc10): enables, EXP PMID:19714215
- taf10 (SAGA complex/transcription factor TFIID complex subunit Taf10): enables, IBA
- yox1 (MBF complex corepressor Yox1): enables, EXP PMID:19714215
- lsd2 (histone demethylase SWIRM2): enables, EXP PMID:38181050; IEA
- lsd1 (histone demethylase SWIRM1): enables, EXP PMID:38181050; IEA
- alp13 (Clr6 histone deacetylase complex, chromodomain subunit Alp13/Eaf3): enables, IBA
- set3 (putative histone H3 lysine methyltransferase Set3): enables, IDA (part of positive regulation of transcription by RNA polymerase II) PMID:27538348
- gcn5 (SAGA complex histone acetyltransferase catalytic subunit Gcn5): enables, EXP PMID:35157728
